Nephrosclerosis
Homo sapiens, Enrichr library Rare Diseases AutoRIF Gene Lists

Set type: genes associated with a disease
Resource: https://amp.pharm.mssm.edu/geneshot/

Genes (109):
- ABO (ABO, alpha 1-3-N-acetylgalactosaminyltransferase and alpha 1-3-galactosyltransferase)
- ACD (ACD shelterin complex subunit and telomerase recruitment factor)
- ACE (angiotensin I converting enzyme)
- ACE2 (angiotensin converting enzyme 2)
- ACR (acrosin)
- ADAMTS13 (ADAM metallopeptidase with thrombospondin type 1 motif 13)
- ADRB1 (adrenoceptor beta 1)
- AGT (angiotensinogen)
- AGTR2 (angiotensin II receptor type 2)
- ALB (albumin)
- ANG (angiogenin)
- APC (APC regulator of Wnt signaling pathway)
- APOL1 (apolipoprotein L1)
- BAD (BCL2 associated agonist of cell death)
- BAX (BCL2 associated X, apoptosis regulator)
- BCR (BCR activator of RhoGEF and GTPase)
- BGN (biglycan)
- BMP7 (bone morphogenetic protein 7)
- BOLL (boule RNA binding protein)
- C3 (complement C3)
- CA2 (carbonic anhydrase 2)
- CAD (carbamoyl-phosphate synthetase 2, aspartate transcarbamylase, and dihydroorotase)
- CASP3 (caspase 3)
- CAST (calpastatin)
- CCL2 (C-C motif chemokine ligand 2)
- CCN2 (cellular communication network factor 2)
- CCR2 (C-C motif chemokine receptor 2)
- CD34 (CD34 molecule)
- CD4 (CD4 molecule)
- CD68 (CD68 molecule)
- CDKN1B (cyclin dependent kinase inhibitor 1B)
- CGN (cingulin)
- CHGA (chromogranin A)
- CRP (C-reactive protein)
- CXCR4 (C-X-C motif chemokine receptor 4)
- DBP (D-box binding PAR bZIP transcription factor)
- DCN (decorin)
- EGFR (epidermal growth factor receptor)
- EPO (erythropoietin)
- ERAS (ES cell expressed Ras)
- F2 (coagulation factor II, thrombin)
- FAS (Fas cell surface death receptor)
- FGF23 (fibroblast growth factor 23)
- FH (fumarate hydratase)
- FOS (Fos proto-oncogene, AP-1 transcription factor subunit)
- GAL (galanin and GMAP prepropeptide)
- GAPDH (glyceraldehyde-3-phosphate dehydrogenase)
- GRK4 (G protein-coupled receptor kinase 4)
- HGF (hepatocyte growth factor)
- HIF1A (hypoxia inducible factor 1 subunit alpha)
- HLA-A (major histocompatibility complex, class I, A)
- HLA-B (major histocompatibility complex, class I, B)
- HLA-DRB1 (major histocompatibility complex, class II, DR beta 1)
- HMOX1 (heme oxygenase 1)
- HP (haptoglobin)
- ICAM1 (intercellular adhesion molecule 1)
- IL10 (interleukin 10)
- INHA (inhibin subunit alpha)
- ITGB3 (integrin subunit beta 3)
- KIT (KIT proto-oncogene, receptor tyrosine kinase)
- LAT (linker for activation of T cells)
- MAL (mal, T cell differentiation protein (MAL blood group))
- MBP (myelin basic protein)
- MPO (myeloperoxidase)
- MSN (moesin)
- MTHFR (methylenetetrahydrofolate reductase)
- MYH9 (myosin heavy chain 9)
- NMS (neuromedin S)
- NPHS2 (NPHS2 stomatin family member, podocin)
- NRK (Nik related kinase)
- PAH (phenylalanine hydroxylase)
- PCNA (proliferating cell nuclear antigen)
- PDGFB (platelet derived growth factor subunit B)
- PDGFRB (platelet derived growth factor receptor beta)
- PIP (prolactin induced protein)
- PKD2 (polycystin 2, transient receptor potential cation channel)
- PKHD1 (PKHD1 ciliary IPT domain containing fibrocystin/polyductin)
- POLE (DNA polymerase epsilon, catalytic subunit)
- POMC (proopiomelanocortin)
- POSTN (periostin)
- PTH (parathyroid hormone)
- PTS (6-pyruvoyltetrahydropterin synthase)
- RASAL1 (RAS protein activator like 1)
- RELA (RELA proto-oncogene, NF-kB subunit)
- REN (renin)
- RHO (rhodopsin)
- RHOA (ras homolog family member A)
- RHOB (ras homolog family member B)
- S100A4 (S100 calcium binding protein A4)
- SERPINE1 (serpin family E member 1)
- SGK1 (serum/glucocorticoid regulated kinase 1)
- SMAD2 (SMAD family member 2)
- SMAD3 (SMAD family member 3)
- SMAD6 (SMAD family member 6)
- SMAD7 (SMAD family member 7)
- SPP1 (secreted phosphoprotein 1)
- SRC (SRC proto-oncogene, non-receptor tyrosine kinase)
- STAT3 (signal transducer and activator of transcription 3)
- TET3 (tet methylcytosine dioxygenase 3)
- TG (thyroglobulin)
- TGFB1 (transforming growth factor beta 1)
- THBS1 (thrombospondin 1)
- TNF (tumor necrosis factor)
- TNN (tenascin N)
- TRPV1 (transient receptor potential cation channel subfamily V member 1)
- TTPA (alpha tocopherol transfer protein)
- VEGFA (vascular endothelial growth factor A)
- VIP (vasoactive intestinal peptide)
- WT1 (WT1 transcription factor)
